Organism: Mus musculus
Source: UniBind robust binding sites (part 2 of 8)
Method: ChIP-seq peaks with a well-placed motif match, within 1000 bases of a transcription start site; from most of the collection's experiments

Genes with a site, most supported first, continued:
Entpd5, Rapgef5, Wdr37, ENSMUSG00000097009, ENSMUSG00000114800, Bloc1s5, Gm47400, Zfp169, ENSMUSG00000053181, Cks2, Tut7, ENSMUSG00000114354, Zfp595, Zfp493, Pdcd6, Gm47216, Hmgcr, Gm35215, Erbin, Gm15287, Plpp1, Mtrex, Dhx29, Mocs2, Mrps16,
Samd8, Zmiz1, Gm47920, Sfmbt1, Fbxo34, Or4e2, Tgm1, Cdadc1, Mtmr6, Tnfrsf19, Kpna3, Gm26225, Clu, Ptk2b, Gm49001, Cln5, ENSMUSG00000088749, Tars1, Zfp622, ENSMUSG00000115230, Mir1907, Ntaq1, Gm37947, Cyrib, Efr3a,
ENSMUSG00000116289, Eef1d, Rac2, Cyth4, Cdc42ep1, Tmem184b, Ep300, ENSMUSG00000103520, Aco2, Phf5a, Cyb5r3, Gm49463, Tspo, Dennd6b, Ncaph2, Lmf2, Twf1, Pced1b, Ddx23, I730030J21Rik, Aaas, Gm36246, Calcoco1, Crebbp, Gm15835,
Txndc11, Snx29, Mpv17l, Pdxdc1, Abcc1, Crkl, Ap2m1, Wdr53, Fbxo45, Fam162a, Mix23, Polq, Rpl24, Gm28037, Pcnp, Nit2, ENSMUSG00000083226, A930006K02Rik, Gm49625, Serac1, Gtf2h5, ENSMUSG00000116940, Lix1, 9330136K24Rik, Tnfrsf12a,
Rnps1, D330041H03Rik, E4f1, Tbl3, Gm50295, Zfand3, Rab11b, ENSMUSG00000090952, Ndufa7, Rps28, Kifc1, Ddx39b, Gm22589, Ddr1, Trim39, Trim26, Or5v1, Or5v1b, Tnfrsf21, Pla2g7, Sgo1, Yju2, Gm16712, Uhrf1, C3,
ENSMUSG00000073374, Spdyaos, Lbh, Xdh, Fez2, Qpct, Gemin6, Thada, Prkce, ENSMUSG00000117573, Wdr33, Sil1, Gm50149, Pura, Cystm1, Slc35a4, Apbb3, Diaph1, Yipf5, Rbm27, Gm4013, Csnk1g3, Pmaip1, Gm50313, BC031181,
Naa12, Txnl4a, Gm36608, Aip, Rbm4, Kat5, Mark2, Cd5, Ms4a6d, ENSMUSG00000086213, 1110059E24Rik, Abhd17b, Tjp2, Ifit3b, Kif11, Cep55, ENSMUSG00000069554, Arhgap19, Marveld1, Slk, Smndc1, ENSMUSG00000117768, Shoc2, Bbip1, Il15ra,
Otud1, Gpsm1, Sec16a, 0610009E02Rik, Ak8, Zbtb43, Phf19, Mrrf, Rbm18, Gm25081, Nr4a2, Acvr1, Upp2, Baz2b, Itga4, Itprid2, Clp1, Gm13778, Alkbh3, Pak6, Vps18, Trim69, Bloc1s6os, Bloc1s6, Ap4e1,
Ciao1, Tmem127, Slc20a1, Gm56350, Trp53inp2, ENSMUSG00000074629, Manbal, Acot8, Zswim3, Zmynd8, Mrps28, Sec62, ENSMUSG00000097786, Ndufb5, Mrpl47, Plk4, Siah2, 4930593A02Rik, Dhx36, 4931440P22Rik, Tiparp, Dennd4b, S100a6, Vps72, Mllt11,
Aph1a, Bola1, Bcl9, Ptpn22, I830077J02Rik, Sars1, Extl2, Slc30a7, Gm42994, Sec24b, Cenpe, H2az1, ENSMUSG00000105676, Lamtor3, Gm43689, Trmt10a, Mttp, Sh3glb1, Bcl10, Lrrc40, Gm43362, Dpy19l4, Pdp1, 1700123M08Rik, Atp6v0d2,
Fbxl4, Aco1, Gne, Shb, Tmem38b, Prpf4, Cdc26, ENSMUSG00000088367, Ttc39b, Klhl9, Gm26566, Gm12801, Acot11, Osbpl9, Rlf, Iqcc, ENSMUSG00000070717, Luzp1, Pla2g2e, Casp9, Vps13d, Clcn6, Park7, Vamp3, Plch2,
Srpk2, Gm26608, Insig1, Zfp512, Trmt44, Gm43181, Rell1, Gm42569, Scarb2, Septin11, Gm43173, Gm33370, Gm33100, Thoc2l, Tmed5, Galnt9, Tpst2, Oas3, Gm43069, Kdm2b, Vps33a, Psph, Cct6a, Tmem248, Gm6598,
Baz1b, Epo, Wipi2, Gm15473, Akr1b8, 8030453O22Rik, ENSMUSG00000099068, Mturn, Gm28402, Gm17034, 2310069B03Rik, Dguok, Nagk, Gm5577, Eogt, Foxp1, ENSMUSG00000088699, Shq1, Trnt1, Edem1, Atg7, ENSMUSG00000107994, Clec4e, Pex5, ENSMUSG00000101191,
ENSMUSG00000082691, ENSMUSG00000085658, Pira12, Zscan18, Prkd2, Mill2, ENSMUSG00000108854, Gm16174, ENSMUSG00000108523, Dedd2, Tyrobp, Zfp788, Bax, Gas2, Fes, Furin, Gm39043, Tmem126b, Clpb, Lamtor1, Tomt, Nup98, ENSMUSG00000081911, Tpp1, Eef2k,
Tlcd3b, ENSMUSG00000108760, Hsd3b7, Fgfr2, Ctbp2, Snapc2, Slc9d1, Dcun1d2, ENSMUSG00000107742, Ikbkb, Gm45555, Ppp2cb, Leprotl1, Vps37a, Cnot7, ENSMUSG00000045746, Gm24580, Tmem192, Gm45242, Marchf1, Zfp963, Slc35e1, ENSMUSG00000097000, Smarca5, Noazfp,
Rrad, Gm33023, Pard6a, Acd, Pskh1, Wdr59, 6430548M08Rik, Map1lc3b, Afg3l1, Casp4, Cep57, Fam76b, Chordc1, Mrpl4, Cdkn2d, Prkcsh, Odad3, Gm27201, Msantd2, Ube4a, Adpgk, ENSMUSG00000094201, Smad6, Rab11a, Gm17749,
ENSMUSG00000103715, Plscr1, Slc9a9, Cdv3, Aste1, Nek11, Ppm1m, Tlr9, Tex264, Prss50, Glb1, Tmppe, Rpsa, Lztfl1, Clcn5, Praf2, Gripap1, Rpgr, Wdr44, Elf4, Slc6a8, Irak1, Mir718, Mir5132, Fam50a,
Rab39b, Gm25421, Yipf6, Ogt, Armcx6, Phf8, Huwe1, Tmsb4x, Tlr7, Eya1, Plekhb2, Neurl3, Cox5b, ENSMUSG00000102231, Tgfbrap1, AI597479, Stat4, Nab1, ENSMUSG00000093956, Aamp, Gm37931, Dock10, Gm28100, ENSMUSG00000088371, Scly,
Per2, Dusp28, Capn10, Pdcd1, Gm28404, Mir3473f, Yod1, F730311O21Rik, Ppfia4, ENSMUSG00000096712, Ptpn7, Gm37552, Gm26979, Ptprc, Gm37101, C230024C17Rik, Tor1aip1, Gm24988, Cenpl, Dars2, Prdx6, Tnfsf4, Gm7626, Pogk, ENSMUSG00000104194,
Hsd17b7, 3110045C21Rik, Ncstn, Copa, Ifi211, Lbr, Flvcr1, Ppp2r5a, Sash1, Txlnb, Ccdc28a, ENSMUSG00000096977, Ifngr1, Hbs1l, Med23, Mir6905, Ncoa7, ENSMUSG00000046463, Foxo3, ENSMUSG00000112212, Micu1, Tbata, Hk1os, Ddx21, Slc25a16,
Gm31763, Zbtb7a, Pias4, Gm48521, Thap2, Lyz2, Xpot, Cs, Rab5b, Osm, Lif, Urgcp, ENSMUSG00000086839, Purb, Ikzf1, ENSMUSG00000085652, Fbxo48, Ublcp1, Clint1, Rack1, Gm25296, Or2v1, Ifi47, Maml1, Hnrnph1,
Vdac1, Hspa4, Aff4, Eif5a, Dvl2, Arrb2, Gm12316, Gm12319, Gosr1, Pigs, Psmd11, Ccl7, Ccl4, Lhx1, Dhx40, ENSMUSG00000085578, 4833417C18Rik, Dhx58, Plekhh3, Ifi35, Rnd2, Plcd3, Acbd4, Gosr2, C130046K22Rik,
Prkar1a, Cd300lf, Tnrc6c, Tmc6, Ldah, E2f6, Rsad2, Fbxo33, Klhl28, Togaram1, Acyp1, Fos, Gpatch2l, Ndufb1, Vrk1, Zbtb42, ENSMUSG00000103898, Clba1, Ighv1-47, Pitrm1, Sfrp4, Aoah, Trim27, H2bc8, H2ac8,
ENSMUSG00000104771, ENSMUSG00000085603, E2f3, Tubb2b, ENSMUSG00000085759, B230219D22Rik, Ctsl, Zfp874a, Gm38307, Cetn3, ENSMUSG00000097793, Jmy, ENSMUSG00000113631, Polk, Cert1, Kdg4, Mast4, Srek1, Zswim6, ENSMUSG00000114775, Mir449c, Cdc20b, Parp8, Top2b, Slmap,
Gm49029, Gnpnat1, ENSMUSG00000115275, Gm49156, Slc39a2, Mdp1, Eef1akmt1, 1700039M10Rik, Slc39a14, Gm4606, Acod1, Scel, Nup155, Azin1, Zhx2, Pvt1, ENSMUSG00000098998, Zfat, Arc, Gpaa1, Txn2, Gm10863, Rpl3, ENSMUSG00000105167, Mief1,
Xrcc6, Desi1, Rrp7a, ENSMUSG00000086424, Prkag1, Tamalin, A330009N23Rik, Gpr84, Zfp263, Naa60, ENSMUSG00000098652, Marf1, Ppp1r2, Senp5, Wdr5b, ENSMUSG00000097876, Mir155hg, Ltn1, ENSMUSG00000085337, Itsn1, Setd4, Gm48978, 3300005D01Rik, Acat3, Zfp52,
ENSMUSG00000118107, Crebrf, Snrpc, Taf11, Anks1, Srsf3, Gm16196, Wdr4, Gm50103, U2af1, Pdxk-ps, Gm26693, Snord52, Gtf2h4, Abcf1, Lrrc73, Klc4, Mea1, Klhdc3, Kat2b, Zfp119b, Tnfaip8l1, Mir6977, Gtf2f1, ENSMUSG00000109739,
Dennd1c, Rab12, Smchd1, Atl2, Epc1, Thoc1, Mib1, Taf4b, Rnf138, Etf1, Taf7, Dele1, 1700086O06Rik, Ythdc2, Ap3s1, Atg12, Rps14, Grpel2, 1500015A07Rik, Chmp1b, Gm50169, 4930503L19Rik, Stard6, Gm45871, Ppp6r3,
Pold4, A930001C03Rik, Rce1, Sf3b2, Gm50203, Map3k11, Pcnx3, Rps6ka4, Esrra, Ms4a7, Gm50277, Zfand5, Cd274, Brd10, Gm50373, Fas, Got1, Cutc, Cox15, Mrpl43, Twnk, Add3, Dclre1a, Nhlrc2, Frmd4a,
ENSMUSG00000087485, Pfkfb3, Pip4k2a, 4930426L09Rik, Arhgap21, Gm13375, Tubb4b, Traf2, Zer1, BC005624, Usp20, Psmd5, Gm13448, Gm43761, Atf2, Gm10800, Fbxo3, 4931422A03Rik, ENSMUSG00000096764, Haus2, Lrrc57, Mapda, Lcmt2, B2m, Snrnp200,
1810024B03Rik, ENSMUSG00000103532, AU019990, Thbd, Procr, Dsn1, Pfdn4, Gm16796, Rtf2, LOC118568483, Rab22a, Ppp4r1l-ps, Slco4a1, Prpf6, Pde7a, Phc3, Mir7008, Bbs7, Intu, Gm30074, P2ry12, 6430573P05Rik, Mettl25b, Isg20l2, Mef2d,
Arhgef2, Adar, Gm43554, Otud7b, H2ac21, Gm15444, ENSMUSG00000106431, H2ac18, Gm20634, Hipk1, Dram2, Cept1, Ank2, Ankrd13c, Virma, ENSMUSG00000082649, Dnaja1, Mir207, Ubap2, Fam219a, Dnai1, Rnf38, Zcchc7, Ccdc180, Ecpas,
Tmem268, ENSMUSG00000087540, Hacd4, Mysm1, ENSMUSG00000086251, Pgm1, Btf3l4, Dmap1, Pabpc4, Gnl2, Snip1, Pef1, Laptm5, Eya3, Tmem222, Gm13031, Necap2, Mfn2, Tas1r1, Nol9, ENSMUSG00000090057, Cdk11b, Gm16023, Gtpbp10, Abhd1,
Gm9924, Grpel1, 2210406O10Rik, Gm7854, Hnrnpdl, Btbd8, Pitpnb, Spring1, Rnft2, Rasal1, Gm15749, Sh2b3, Atp2a2, P2rx7, Tmem120b, Diablo, Denr, Cdk2ap1, Scarb1, Lat2, Limk1, Ift22, Vgf, Trip6, Zcwpw1,
C130050O18Rik, Fam220a, Smim10l3, Trrap, Slc7a1, ENSMUSG00000106899, ENSMUSG00000087647, Hmgb1, Brca2, Bet1, Mdfic, Gm4876, ENSMUSG00000085264, Cnot4, Cul1, ENSMUSG00000052241, Gm25283, Skap2, Gm44077, Herc6, Tnip3, Rpia, Chmp3, ENSMUSG00000107406, Mat2a,
Particl, Tprkb, Nat8f1, Nfu1, Gm44418, H1f10, ENSMUSG00000106591, Gm44123, Gm44105, Slc6a6, Ccdc174, Gm44712, Creld1, Pparg, Washc2, 9530062K07Rik, Kdm5a, Gm5112, Clec4b1, C1s1, Cops7a, Gm17089, Aebp2, Etnk1, Etfrf1,
Dnai7, ENSMUSG00000107985, Ppp1r12c, Ube2s, Gm45133, Rps5, C5ar2, Ercc1, Polr1g, Erf, 4732471J01Rik, Fbl, ENSMUSG00000109015, Gm26920, Zfp566, Lin37, Lsr, Fam187b, Cebpa, Gm45091, Emc10, Garin5a, Akt1s1, Tbc1d17, Mir707,
Slc6a21, Gm32633, Atg16l2, Trim30c, Nrip3, Rnf141, Psma1, Rps13, Gm44777, Xylt1, Rbbp6, ENSMUSG00000108452, Arhgap17, Katnip, Gtf3c1, ENSMUSG00000064429, Mylpf, Tbc1d10b, Setd1a, Plekha1, ENSMUSG00000086108, Pgghg, Rassf7, Tssc4, Lamp1,
Polb, Saraf, ENSMUSG00000110178, Fgf20, Micu3, Mir7666, Pcm1, 2500002B13Rik, Lpar2, Slc25a42, Smad1, Mri1, Wdr83, Wdr83os, Gpt2, Snx20, Kifc3, Terf2, Mir7075, Zfp821, Vac14, Zfp1, Gan, Rnf166, Ctu2,
Tmem123, Zfp558, Fdx2, Gm49373, Matcap2, Zpr1, Skic8, Celf6, Pkm, Lrrc49, Dpp8, Rab8b, Cd109, Tpbg, Bcl2a1b, Gm29094, Cep70, Gm38327, Pik3r4, Mapkapk3, Nbeal2, Ubp1, Cmtm6, Slc25a38, Gm47097,
Kdm6a, Cdk16, Timp1, F9, Idh3g, Ssr4, ENSMUSG00000015290, Slc10a3, Fam90a1b, Apoo, Mir223hg, ENSMUSG00000098262, Tsc22d3, Eif1ax, Ctps2, Arfgef1, Slco5a1, Eif5b, Txndc9, ENSMUSG00000084817, Ankrd44, Fam117b, ENSMUSG00000099707, Rufy4, Tmbim1,
Abcb6, Glb1l, Stk16, Ptprn, Cul3, Mir6353, Nucleolin, ENSMUSG00000073627, Gm15373, Gm15374, Hjurp, Gm38130, Gpr35, Fam174a, B230216N24Rik, Serpinb12, Gm37772, Dars1, Pfkfb2, Nucks1, Ptprv, Ddx59, 9230116N13Rik, Xpr1, Prrc2c,
ENSMUSG00000102363, Nuf2, Ufc1, Mndal, Wdr26, Ginm1, Ppil4, Zc3h12d, Utrn, ENSMUSG00000097705, Hint3, Cd164, Gm48671, Lilrb4a, Man1a, Gm16998, Sar1a, ENSMUSG00000112581, Aifm2, Supv3l1, 4930507D05Rik, Gm47257, Plpp2, Gpx4, Atp8b3,
Sirt6, Igf1, Cep83, Cep83os, ENSMUSG00000094523, Gm38289, H2az2, Peli1, Cct4, Med7, 9930111J21Rik2, Mrnip, 9530068E07Rik, Sh3bp5l, Gjc2, Guk1, Alkbh5, Aloxe3, Zbtb4, Plscr3, Bcl6b, Scimp, Dph1, Myo1c, Rab34,
Slfn3, E230016K23Rik, Ggnbp2, Vmp1, Ptrh2, Snx11, Socs7, Hap1, Gm12348, Acly, Atp6v0a1, Mlx, Rpl27, Fam20a, Cd300a, Wbp2, Rnf157, Birc5, Gm11774, Gm36495, Dus4l, Nubpl, Klhdc2, Atl1, Map4k5,
ENSMUSG00000112950, Gm17194, Vti1b, Med6, Zfp410, Gm47484, Bbof1, Rnf113a2, Nek9, Sel1l, Gm48296, Gm10433, Dglucy, Cpsf2, Lyset, Moap1, Siva1, Asb13, Pfkp, Abt1, 1110046J04Rik, ENSMUSG00000100932, Gm47754, ENSMUSG00000114732, Pak1ip1,
A730081D07Rik, Tbc1d7, Ranbp9, Fam8a1, Nhlrc1, B4galt7, ENSMUSG00000110393, Zfp456, Gm28041, Zfp729a, ENSMUSG00000114923, Zfp273, ENSMUSG00000114372, Fam151b, ENSMUSG00000114414, Naip1, Mir1904, Gm18945, Hmgcs1, Cep15, Gm49355, Dnajc9, Plau, Lrmda, Appl1,
Pbrm1, Tspan14, Ptger2, ENSMUSG00000115100, Oxa1l, Cebpe, Pabpn1, Pspc1, Trim13, ENSMUSG00000099039, Fhip2b, 4930432J09Rik, Ndfip2, Cldn10, Gm49095, Nipbl, Spef2, Pabpc1, Atad2, Chrac1, Zc3h3, Ddx17, Pacsin2, Cerk, Tbc1d22a,
Tubgcp6, Chkb, ENSMUSG00000079242, Gm44502, Gm20695, Pam16, Nagpa, Gm25805, Ciita, Clec16a, Rsl1d1, 2610020C07Rik, Gm49684, A930003A15Rik, ENSMUSG00000099233, Gm49598, Dlg1, Kpna1, ENSMUSG00000086324, Gm49662, Usf3, Tfg, Mir155, Atp5pf, Gm10791,
Il10rb, Gm49626, Chaf1b, Hmgn1, Tulp4, Tagap, Mpc1, Uqcc4, Ergic1, Mapk14, Trp53cor1, Tbc1d22b, Tmem217, Tmem217b, Gm28052, Zfp811, ENSMUSG00000096022, Aif1, Gm16181, Gnl1, Prr3, Supt3, Mrpl2, Trem1, Dreh,
Vapa, ENSMUSG00000097154, Wdr43, Nlrc4, Srsf7, Ttc39d, Prepl, Camkmt, Ttc7, 4833418N02Rik, Mettl4, 2700099C18Rik, Impact, Iws1, Gm15336, Gm33732, Tcof1, Gm22567, Gm17943, Ctif, Ark2n, ENSMUSG00000056682, Kmt5b, Gstp1, Yif1a,
Gm31166, Mrpl49, Fau, Cdca5, Zfpl1, Ccdc88b, Stx5a, Tex54, Tmem179b, Gm50346, Fth1, Tle4, Cep78, C130060C02Rik, Gm29946, Stambpl1, Blnk, BC037704, Dnmbp, Kazald1, Poll, Dpcd, Ldb1, Wbp1l, Xpnpep1,
Ablim1, Sfxn4, ENSMUSG00000080801, Commd3, Ndor1, Tmem203, Man1b1, Nacc2, Surf2, Surf1, Swi5, Cntrl, Nr6a1, ENSMUSG00000109667, Nostrin, Fastkd1, Zc3h15, Ptprj, ENSMUSG00000085261, Gm10801, Iftap, Kif18a, Knl1, Dnajc17, Zfyve19,
Siglec1, Sec23b, Plagl2, Stk4, Slc9a8, Ube2v1, ENSMUSG00000084033, Tpd52l2, ENSMUSG00000088229, C030034L19Rik, ENSMUSG00000088004, Pag1, Gm38335, Rab33b, Gm38160, 5031434O11Rik, Dclk1, Ccnl1, Gm37305, Rapgef2, Gatb, ENSMUSG00000085527, Mrpl24, Ltap1, Ubap2l,
Gm53012, S100a4, Ctsk, Ctss, Trim45, ENSMUSG00000084760, St7l, Capza1, Ampd2, Atxn7l2, Taf13, Snx7, Alg14, Snora24, ENSMUSG00000104960, Gm43010, Ap1ar, Gm43653, ENSMUSG00000106439, Lmo4, ENSMUSG00000048652, 4930555A03Rik, Tmem67, Tzmp1, Topors,
ENSMUSG00000096974, Glipr2, Exosc3, Dcaf10, Tdrd7, ENSMUSG00000080850, Rnf20, Rad23b, Rnf183, Kdm4c, ENSMUSG00000085482, Atg4c, Slc1a7, Txndc12, Rnf11, Hyi, Gm12862, Gm23845, Snora16a, Snhg12, ENSMUSG00000105911, Rcc1, Ptafr, Stx12, Rps6ka1,
Aunip, Maco1, Id3, C1qc, Sdhb, Epha2, Ube4b, Errfi1, 1700045H11Rik, Phf13, Gnb1, AW011738, Wdr46-ps, Gsap, Kmt2c, Lmbr1, ENSMUSG00000097561, Eif2b4, Snx17, Rgs12, Wdr1, Dthd1, C030018K13Rik, Tlr6, Gm22929,
Slc30a9, Guf1, ENSMUSG00000107291, ENSMUSG00000106783, Art3, Ccng2, Paqr3, Abraxas1, Gm43514, Cds1, Hsd17b11, Ankle2, ENSMUSG00000104970, ENSMUSG00000099219, Gm27680, Tmem119, Coro1c, Acad12, Pptc7, Mlxip, Gtf2ird2, Ccl24, Fis1, Tnrc18, ENSMUSG00000097287,
Mir7039, Ptcd1, Cpsf4, Lnx2, Polr1d, Gm42791, 5930430L01Rik, Gpr85, D830026I12Rik, Mir129-1, Zfp212, Malsu1, Gars1, ENSMUSG00000088832, E230016M11Rik, Gm44202, Tet3, Stambp, Cct7, ENSMUSG00000108120, Arl8b, Mkrn2, Gm15856, C1s2, Gpr162,
Clec7a, Olr1, Klra5, Magohb, Gm44958, Gprc5a, C2cd5, Caprin2, Amn1, Lilra6, Ppp1r13l, Klc3, Tomm40, Pou2f2, Ccdc97, Itpkc, Coq8b, Sertad3, Map3k10, Psmc4, Timm50, Zfp382, Haus5, Gm21982, Sbsn,
Usf2, Zfp975, Zfp715, Klk1b7-ps, Shank1, Atf5, Nup62, Pnkp, Scaf1, Ftl1, ENSMUSG00000110350, Gm45628, Selenos, Gm45081, Mef2a, 2900076A07Rik, Btbd1, Efl1, Saxo2, Ctsc, Ddias, Prcp, Gab2, Gm33882, Relt,
ENSMUSG00000052749, ENSMUSG00000049740, Zfp143, ENSMUSG00000073867, Ampd3, Snord14a, Vps35l, Thumpd1, Gdpd3, Zfp771, Fbrs, Fam53b, Gm15718, Pwwp2b, Rplp2, Gm16180, Xab2, Pet100, Elavl1, ENSMUSG00000085573, Gm45413, Gm16675, Nek1, Pik3r2, ENSMUSG00000100691,
Map1s, Calr3, 1700030K09Rik, Hmox1, Prkaca, Calr, ENSMUSG00000087685, Dhps, Nod2, Gins3, Dpep2, Cmc2, Cenpn, Nup133, Gm45890, Taf5l, Disc1, Mtmr2, Cwc15, Kdm4d, Vps26b, Ncapd3, Vwa5a, Ppcdc, Ulk3,
Ca12, Aph1b, Gm47047, Bnip2, Gtf2a2, Gm29164, Xrn1, ENSMUSG00000097777, Impdh2, Arih2, Clasp2, Gorasp1, Ttc21a, 5830454E08Rik, Plp2, Cybb, Mid1ip1, Uxt, A230072C01Rik, Zfp182, C1galt1c1, Stag2, Mtm1, Emd, Gk,
Taf1, Ercc6l, Tlr13, Rnf128, Sms, Mybl1, Rpl7, Phf3, Cnnm4, ENSMUSG00000099576, Nabp1, Stk17b, Satb2, ENSMUSG00000087022, 1700066M21Rik, 4930558J18Rik, Cyp20a1, Armc9, Gm15372, D2hgdh, Ppip5k2, Tmem37, Gm38140, Gm28501, Swt1,
Trmt1l, Ier5, Qsox1, Mir199a-2, Dnm3os, Vamp4, Gm16587, Adcy10, Creg1, Gm37856, Gm37904, Cd244a, Slamf6, Ifi203, Gm38169, Fbxo28, Tlr5, Mtarc2, Gm38161, Hsd11b1, Mtrf1l, Adgb, Fuca2, Gm20655, Nhsl1,
Bclaf1, ENSMUSG00000069713, ENSMUSG00000097107, Rnf146, Calhm6, ENSMUSG00000112843, Chst3, Ddx50, Mif, Arid3a, Ndufs7, Dohh, Nuak1, Gm47962, Tcp11l2, Tmpo, Lta4h, Metap2, Gm19233, Glipr1, Tspan8, Cpsf6, Gm33677, Irak3, Gm4178,
Inhbe, Gm48815, Patz1, Rnf185, 8430429K09Rik, Ube2d-ps, Pold2, Hus1, Wdpcp, Mdh1, Pus10, Pex13, Bod1, Kcnip1, Trappc2b, Larp1, Cnot8, ENSMUSG00000087347, Mprip, 4930412M03Rik, Top3a, Smcr8, Trim16, ENSMUSG00000085532, Fxr2,
Gps2, Psmb6, Nlrp1b, 1700016P03Rik, ENSMUSG00000024205, Supt6, Sdf2, ENSMUSG00000084969, Adap2os, ENSMUSG00000083161, Slfnlnc, Ccl6, Wfdc17, ENSMUSG00000084666, Srsf1, Gm11508, Trim25, Kat7, Gm11520, Snora21, Rpl23, Rab5c, Naglu, Hexim1, Arsg,
Slc16a6, Eif4a3, Aatk, Cmpk2, Rnaseh1, Trappc12, Cog5, Agmo, Stxbp6, Mettl28, Srp54a, Mipol1, Prps1l3, Pnn, Arf6, ENSMUSG00000052673, Zbtb1, Zbtb25, Erh, Slc39a9, ENSMUSG00000064714, Acot4, ENSMUSG00000113475, Ttll5, Erg28,
Spata7, Gm47132, Ifi27, Gm47650, Wars1, Wdr25, Gpr132, Zfp386, Akr1c18, Gm48888, Gm48017, Inhba, H2ac13, H2bc13, ENSMUSG00000105014, H2bc11, H2ac11, ENSMUSG00000105433, 1700011B04Rik, ENSMUSG00000114665, Gm34084, Mylip, Nup153, Gm48623, Cxcl14,
Cdc14b, Gm17039, Gm28044, Zfp953, Mrpl36, Mef2c, Ccnh, Zcchc9, Tent2, ENSMUSG00000114055, F2rl2, ENSMUSG00000042590, Itga1, Gm49395, Mrps30, ENSMUSG00000097411, Rarb, Gm48162, Hesx1, Wapl, ENSMUSG00000115007, Ccser2, Samd4, Dlgap5, Rnase4,
Ang, Mphosph8, Btf3-ps18, Phf11d, Ctsb, Pinx1, ENSMUSG00000098365, Kctd9, Cdca2, Polr3d, Mir320, Gtf2f2, Pcdh17, Mir5130, Kctd12, Spry2, Amacr, Sub1, Mtdh, Ywhaz, Baalc, Lrp12, Fam91a1, ENSMUSG00000101167, Asap1,
Sla, Dennd3, Zfp623, Adck5, Tab1, Tnrc6b, Pheta2, n-R5s41, Samm50, Creld2, Alg12, Snora2b, Wnt1, Gm49449, Cox14, Dazap2, ENSMUSG00000097093, Prr13, Alg1, Snn, Zc3h7a, Mzt2, Yars2, Ess2, Abcf3,
Gm15760, Vps8, Tra2b, Atp13a3, Tfrc, Hcls1, Atg3, Slc35a5, Gm49704, Gm7860, Dyrk1a, Tfb1m, 1700102H20Rik, Qki, Zfp51, Gm49691, 6330415G19Rik, Hcfc1r1, Thoc6, Pgp, Mrps34, Gm50026, Wdr90, Cuta, Gm49773,
Gm49801, Fkbp5, Hsf2bp, Rrp1b, Ring1, Mir219a-1, Gm26940, Mir219c, Tsbp1, ENSMUSG00000082103, Abhd16a, Csnk2b, Gpank1, Atp6v1g2, Nfkbil1, H2-Q7, ENSMUSG00000092219, Rcan2, Slc35b2, Satb1, Safb2, Safb, Adgre1, Ppp4r1, Zbtb14,
ENSMUSG00000117069, Mettl4-ps1, Eml4, ENSMUSG00000117359, Garem1, Matr3, Dcp2, Srfbp1, Lox, Adrb2, Gm9949, Wdr7, Cxxc1, Ier3ip1, ENSMUSG00000117732, Tmx3, Tmem134, Mir6985, Fosl1, Gm50315, Sac3d1, Snx15, Cox8a, Hnrnpul2, Ttc9c,
Ubxn1, Gm50343, Ms4a12, Cdc37l1, Ranbp6, Hectd2, Cpeb3, Hhex, Sh3pxd2a, Gm13261, Rbm17, Anapc2, Ssna1, AA645442, Uck1, Golga2, Ciz1, Lcn2, Angptl2, Fbxw2, Rc3h2, Gm13474, Ppp6c, ENSMUSG00000084938, 4930555B11Rik,
ENSMUSG00000091037, Harbi1, Atg13, Phf21a, Hsd17b12, Spred1, Fam98b, Gm29010, Ttl, ENSMUSG00000087151, Gm25703, Ptpra, Mavs, Dtd1, ENSMUSG00000092758, Cd93, Gm14120, Apmap, E2f1, Rpn2, Mroh8, Mafb, Wfdc3, Gnas, Gm37647,
Gyg1, Tbl1xr1, Gm38200, Mfsd1, Kpna4, Fhdc1, Cd1d2, Prcc, Pmvk, Gm24608, Mir7669, Rab13, Chtop, Gm42674, Pip5k1a, Adamtsl4, Chd1l, Gm43075, Sec22b, Gm15999, Gm42941, Sike1, Gm15986, Gm15471, 2010016I18Rik,
ENSMUSG00000078604, Strip1, Clcc1, Prpf38b, Cdc14a, Rpl34, Gm42997, Slc39a8, Metap1, Clca4b, Mcoln2, Rps20, Gm24016, Manea, Rragd, Zfp292, Rusc2, Tpm2, Ncbp1, Tstd2, Xpa, Coro2a, Gm568, ENSMUSG00000098518, Nr4a3,
Hdhd3, Orm1, Haus6, ENSMUSG00000054351, Caap1, Junos, I0C0044D17Rik, Alg6, E130102H24Rik, Tut4, Orc1, Prpf38a, Ccdc17, C530005A16Rik, ENSMUSG00000095676, Zc3h12a, Oscp1, Gpn2, Gm13006, Micos10, Arhgef10l, Szrd1, Kif1b, Vwa1, Perm1,
Cyp51, Dmtf1, Fgl2, Klhl7, Prkag2, Cenpa, Fam193a, Gm42507, Rhoh, Gm43795, Atp10d, Gm43499, Cenpc1, Ythdc1, Mrpl1, Slc10a6, Rpl5, Ccdc18, Gtpbp6, Ep400, Gm15559, Ficd, Pop5, Pxn, Mapkapk5,
Adam1a, Gm42878, Orai1, ENSMUSG00000106555, Kmt5a, Bcl7b, Pom121, Ufsp1, Mir8116, Pilra, Snx8, Gm43378, Cyth3, Tecpr1, Gm43267, Bri3, Atp5mf, Zkscan5, Gm15739, Ubl3, Pon2, Slc25a13, Tmem106b, ENSMUSG00000098525, Calu,
Smkr-ps, 2210408F21Rik, Cald1, Fmc1, Ssbp1, Osbpl3, Snx10, Znrf2, Ppm1k, Il12rb2, ENSMUSG00000108264, Rtkn, Alms1, Dusp11, 4930553P18Rik, Rab43, Mcm2, Frmd4b, Gm44045, Srgap3, Gm44081, Emc3, Fancd2, Marchf8, Gm44957,
Wnt5b, Rad52, ENSMUSG00000097831, Necap1, Cdca3, Usp5, Chd4, Foxm1, Gm43982, Gm17088, Gm44013, Irag2, Isoc2a, Zfp628, U2af2, Selenow, Zfp541, Apoe, Ceacam19, Megf8, Sptbn4, Blvrb, Rps16, ENSMUSG00000077711, Gm26810,
Sdhaf1, Nfkbid, Rbm42, Tmem147, Tmem147os, Gm17077, Cebpg, ENSMUSG00000108333, Pop4, Gm28453, Vrk3, Zfp473, Rps11, Snrnp70, ENSMUSG00000076036, Nsmce3, Gm44752, Arpin, Gm44704, Emsy, Stard10, Trim30a, Gm45885, Pik3c2a, ENSMUSG00000108461,
Igsf6, Il21r, Lat, Eif3c, Mvp, Sec23ip, Fuom, Ctsd, Map2k7, Gm49320, Ccl25, Ing1, F10, Gm45412, Gm10689, Gm45238, Gm45411, Ubxn8, Trappc11, Cdkn2aip, Aga, Psd3, Uba52, Use1, Babam1,
Tom1, Gm45822, Otud4, Cyld, Aktip, Lpcat2, Nlrc5, Ccl22, Pdp2, Phaf1, Ctcf, Gm5914, Dus2, Ddx28, Nfatc3, Slc7a6, Cmtr2, Kars1, Terf2ip, Maf, Gse1, Ccdc82, Maml2, Phxr4, Mre11a,
Ankrd49, Shfl, Raver1, ENSMUSG00000086016, ENSMUSG00000111497, Tyk2, Swsap1, Gm16164, Gm47204, Pafah1b2, Rexo2, Poglut3, Cimap1c, Hexa, Kif23, Gm16759, Zfp609, Rps27l, Mindy2, Rsl24d1, Filip1, Bcl2a1d, Gm37560, C78334, ENSMUSG00000102097,
Slc25a36, Poc1a, Mon1a, Ip6k1, 4930535L15Rik, Gpx1, Usp19, Gm24259, ENSMUSG00000052724, Osbpl10, Gm34425, 1110059G10Rik, Kif15, Sacm1l, ENSMUSG00000110834, 2010315B03Rik, Uba1, Rpl39, Thoc2, Utp14a, Fmr1, ENSMUSG00000098736, Il2rg, ENSMUSG00000092463, Tasl2,
Apool, Gprasp1, Rbbp7, Gm38342, Ube2w, Zfp451, Bend6, Slc39a10, Clk1, Orc2, Gm15834, Gm20257, Sumo1, Fastkd2, Mdh1b, Rpl37a, Agfg1, Ugt1a6a, Hdac4, Ralb, Gm37084, Slc41a1, Ube2t, Niban1, Gm29291,
Acbd6, Axdnd1, Soat1, Mettl18, Firrm, Uck2, ENSMUSG00000102909, Or10aa3, ENSMUSG00000104520, Psen2, Ephx1, Nvl, ENSMUSG00000081214, Gm26169, Hhat, Gm38036, Hivep2, Mtfr2, Tbpl1, Gm47485, ENSMUSG00000111131, Scml4, Bend3, ENSMUSG00000112332, Tbc1d32,
Gcc2, Ccdc138, Rhobtb1, Smarcb1, Itgb2, Krtap12-21, ENSMUSG00000112433, Adamtsl5, Oaz1, Gadd45b, Pip5k1c, Hmg20b, Chst11, Cry1, Ttc41, Arl1, Gm4925, 2310039L15Rik, Ccdc59, Mettl25, Phlda1, Cct2, Slc16a7, Mettl1, Dnajc14,
Inpp5j, Mtmr3, Ogdh, C1d, Prorsd1, ENSMUSG00000085165, Stk10, Lsm11, Jade2, Slc36a3os, Mrpl55, 2610507I01Rik, Tom1l2, Drc3, Shmt1, B9d1, ENSMUSG00000060808, Trpv2, Pik3r6, Asgr2, Zmynd15, Zzef1, Cyb5d2, Abr, Gm22772,
Nsrp1, Mir423, Tlcd1, Unc119, Zfp207, ENSMUSG00000109297, Cct6b, Zfp830, Slfn5, Znhit3, Ints2, Trim37, Gm11491, Scpep1, Gm11496, Tob1, Nfe2l1, Psmb3, Pip4k2b, Mir8102, Stat5b, Lsm12, Grn, Gm22000, Psmd12,
Abca5, Gm25364, Acox1, Ten1, ENSMUSG00000088119, Endov, A930037H05Rik, Mrpl12, Arhgdia, ENSMUSG00000102881, Fn3krp, Metrnl, Cenpo, Ptrhd1, Nol10, ENSMUSG00000114024, Id2, Dld, Cbll1, 9130015A21Rik, Immp2l, Gm10465, Foxa1, L2hgdh, Dmac2l,
Actr10, Timm9, 2700049A03Rik, Plekhh1, Arg2, Gm47767, Ylpm1, Dlst, Jdp2, Ahsa1, ENSMUSG00000106561, Psmc1, Syne3, Yy1, Gm34220, Ckb, 5033406O09Rik, Inf2, Cdca4, ENSMUSG00000101814, Sp8, H3c10, Gm22330, Serpinb6a, Gm47150,
Cage1, Gm34466, Gm47460, Tpmt, Kdm1b, Card19, Caml, Ercc6l2, Slc71a2, Ptdss1, Mterf3, Gm28557, Zfp429, Scamp1, 2310020H05Rik, Ecd, Fam149b, Anxa11, Prkcd, Dnah1, Gm49217, Gch1, Tmem260, Ttc5, Rnase10,
Abhd4, Mir686, Xpo4, Rcbtb1, Gm37820, Fdft1, Elp3, Stmn4, Htr2a, Lcp1, Zc3h13, 4930431P22Rik, ENSMUSG00000088971, ENSMUSG00000115161, Dap, ENSMUSG00000115009, Atp6v1c1, Emc2, Gm10373, Ebag9, Eif3h, Tyw2, Myc, Phf20l1, Top1mt,
Vps28, Kifc2, Zftraf1, C030006K11Rik, Gga1, Sack1f, ENSMUSG00000116338, Cdpf1, Gm22818, Scaf11, Larp4, Tmt1a, Galnt6, Pcbp2, Copz1, Pde1b, Dnaja3, Anks3, Dnaaf8, Socs1, ENSMUSG00000089207, Ppm1f, Ube2l3, Dgcr8, Liph,
AU015336, Lsg1, Acap2, ENSMUSG00000116617, Gm15729, Nrros, Dynlt2b, Lrrc58, Cd80, Spice1, Cd200r4, Ift57, Gm22422, Gm20942, Nsun3, Nrip1, Gabpa, Sod1, Brwd1, ENSMUSG00000117289, Cep43, 4930452A19Rik, Igf2r, Srrm2, Elob,
Lmf1, Phf1, ENSMUSG00000087693, Ccdc167, ENSMUSG00000117434, ENSMUSG00000089622, Akap8l, Cyp4f41-ps, Zfp472, Slc39a7, Rxrb, Gm20427, H2-DMb2, Gm20461, Fkbpl, Stk19-ps1, Dxo, Whr1, ENSMUSG00000086867, H2-M3, Or14q1-ps1, Mrpl14, Tmem63b, Trem3, Treml4,
Dus3l, Alkbh7, Ndufv2, Ndc80, ENSMUSG00000117637, Lclat1, Cdkl4, ENSMUSG00000117361, Svil, Rbbp8, Gm50069, Osbpl1a, Apc, Paip2, Gm50163, Prob1, Gm29994, Camk2a, ENSMUSG00000118101, Spire1, Seh1l, Gm26910, Gm50419, Tesmin, ENSMUSG00000097233,
Ap5b1, Stip1, Tut1, Ms4a6c, Rcl1, Ifit3, Myof, Avpi1, Cwf19l1, Cnnm2, Gsto1, Gpam, ENSMUSG00000118099, Gm50440, Sec61a2, ENSMUSG00000085818, Gm13391, 8030442B05Rik, Gm13415, Uap1l1, Tmem141, Surf6, Tsc1, Med27, Sptan1,
Gpr107, D330023K18Rik, Ttc16, Ptrh1, Lrsam1, Snora65, ENSMUSG00000082508, Arpc5l, Kynu, Marchf7, Gm13616, Erich2, Erich2os, Gpr155, ENSMUSG00000087176, 4930440I19Rik, Ssrp1, P2rx3, Fnbp4, Kbtbd4, Ndufs3, Madd, Fjx1, Lin7c, Eif2ak4,
Itpripl1, Fahd2a, Il1a, Lzts3, Mcm8, Trmt6, Snx5, Mgme1, H13, Dynlrb1, Dlgap4, 4930405A21Rik, Snhg17, Dnttip1, Cd40, Spata2, Gm11475, Aurka, Cstf1, Cass4, Zbp1, Ctsz, Prelid3b, Gmeb2, Mir466q

Transcription factor: Jun (Jun proto-oncogene, AP-1 transcription factor subunit)
